nucleotide transport
Homo sapiens, miEAA, miRPathDB GO Biological process mature

microRNAs (2):
- hsa-miR-9-3p
- hsa-miR-26a-5p
